Phenotype: resistance to aureobasidin A
Species: Schizosaccharomyces pombe
Database: PomBase single-locus phenotype annotations
Description: An increased chemical resistance phenotype observed in the vegetative growth phase of the life cycle in which cells grow in the presence of a higher concentration of aureobasidin A than normal.
Identifier: FYPO:0000071
Synonyms: resistance to AbA; resistance to aureobasidin A during vegetative growth; resistant to aureobasidin A
Parent terms: is a increased resistance to chemical during vegetative growth

Genes whose perturbation gives this phenotype (1):
- aur1 (inositol phosphorylceramide synthase Aur1): aur1-G240C (amino_acid_mutation, Not assayed or wild type, cell growth assay) PMID:9472078; aur1+ (wild_type, Overexpression, cell growth assay) PMID:9472078
